Organism: Homo sapiens
Source: Harmonizome dataset GO Biological Process Annotations 2023
Set type: biological process
Association: gene-biological process associations from curated gene annotations
Measurement: association by literature curation

Genes (49):
ANKRD1, AQP1, BAD, BAK1, BCL10, BNIP3, CASP1, CASP2, CASP5, CASP8, CASP8AP2, CD40, CHEK1, CNN2, CRADD, F11R, FADD, FAS, GADD45A, HABP4, IL1B, IRF1, KCNK4, LTBR, MAP2K4,
MAP3K1, MAP3K14, MAP3K2, MAPK3, MAPK8, MYD88, NFKB1, PDE2A, PIEZO1, PIEZO2, PTGER4, SLC9A1, SOX9, TLR3, TLR4, TLR5, TLR7, TLR8, TMEM150C, TNFRSF10A, TNFRSF10B, TNFRSF1A, TNFRSF8, TNFSF14

Gene list: cellular response to mechanical stimulus
Any process that results in a change in state or activity of a cell (in terms of movement, secretion, enzyme production, gene expression, etc.) as a result of a mechanical stimulus. (Gene Ontology, GO_0071260)
Link: http://amigo.geneontology.org/amigo/term/GO_0071260
